Organism: Homo sapiens
Source: Harmonizome dataset HMDB Metabolites of Enzymes
Set type: metabolite
Association: protein-metabolite associations by manual literature curation
Measurement: association by literature curation

Genes (34):
MOGAT1, CES1, APOC3, SLC27A1, APOA5, PNPLA4, MOGAT3, CPT2, APOA4, PNLIP, APOE, CD36, LIPF, LIPG, CPT1A, PNLIPRP2, APOB, PNPLA3, MOGAT2, LIPC, PNLIPRP1, PLB1, LPL, LIPE, CEL,
P4HB, DGAT2, CPT1B, APOA1, DGAT1, MTTP, MGLL, CETP, LIPA

Gene set: TG(20:3n6/22:5(4Z,7Z,10Z,13Z,16Z)/20:3n6)
Link: http://www.hmdb.ca/metabolites/HMDB53917
